# cell-matrix adhesion (GO:0007160)

Organism: Drosophila melanogaster
Source: FlyEnrichr library GO Biological Process 2018
Set type: genes annotated to a Gene Ontology biological process

Genes (12):
- m (miniature)
- dyl (dusky-like)
- Fit1 (Fermitin 1)
- ItgaPS5 (Integrin alphaPS5 subunit)
- scb (scab)
- Itgbn (Integrin betanu subunit)
- if (inflated)
- Ilk (Integrin linked kinase)
- ItgaPS4 (Integrin alphaPS4 subunit)
- tyn (trynity)
- zye (zye)
- mys (myospheroid)
